microRNA set: neuronal ion channel clustering (GO:0045161)
Species: Rattus norvegicus
Database: miEAA, GO Annotations indirect mature

microRNAs (2):
rno-miR-29a-3p rno-miR-9a-5p
